# Dinoprostone

Organism: Homo sapiens
Source: DSigDB
Evidence: PubChem bioassay activity

Targets (4):
- PTGER2 (prostaglandin E receptor 2): Potency 0.1482 uM
- AR (androgen receptor): AR Potency (uM) 0.0287255 uM
- TSHR (thyroid stimulating hormone receptor): Potency 0.01 uM
- ABCB1 (ATP binding cassette subfamily B member 1)
